Organism: Homo sapiens
Source: Harmonizome dataset HMDB Metabolites of Enzymes
Set type: metabolite
Association: protein-metabolite associations by manual literature curation
Measurement: association by literature curation

Genes (34):
- DGAT1 (diacylglycerol O-acyltransferase 1)
- LIPC (lipase C, hepatic type)
- PNLIPRP1 (pancreatic lipase related protein 1)
- LIPE (lipase E, hormone sensitive type)
- PNPLA3 (patatin like domain 3, 1-acylglycerol-3-phosphate O-acyltransferase)
- APOB (apolipoprotein B)
- MOGAT3 (monoacylglycerol O-acyltransferase 3)
- CD36 (CD36 molecule (CD36 blood group))
- SLC27A1 (solute carrier family 27 member 1)
- CES1 (carboxylesterase 1)
- LIPF (lipase F, gastric type)
- CEL (carboxyl ester lipase)
- MGLL (monoglyceride lipase)
- CPT2 (carnitine palmitoyltransferase 2)
- APOC3 (apolipoprotein C3)
- PLB1 (phospholipase B1)
- LIPG (lipase G, endothelial type)
- PNLIPRP2 (pancreatic lipase related protein 2 (gene/pseudogene))
- APOA5 (apolipoprotein A5)
- APOA4 (apolipoprotein A4)
- CPT1A (carnitine palmitoyltransferase 1A)
- MOGAT1 (monoacylglycerol O-acyltransferase 1)
- CPT1B (carnitine palmitoyltransferase 1B)
- MOGAT2 (monoacylglycerol O-acyltransferase 2)
- APOE (apolipoprotein E)
- PNLIP (pancreatic lipase)
- CETP (cholesteryl ester transfer protein)
- DGAT2 (diacylglycerol O-acyltransferase 2)
- PNPLA4 (patatin like domain 4, phospholipase and triacylglycerol lipase)
- MTTP (microsomal triglyceride transfer protein)
- LIPA (lipase A, lysosomal acid type)
- P4HB (prolyl 4-hydroxylase subunit beta)
- APOA1 (apolipoprotein A1)
- LPL (lipoprotein lipase)

Gene set: TG(20:3n6/16:0/22:4(7Z,10Z,13Z,16Z))
Link: http://www.hmdb.ca/metabolites/HMDB53680
